Organism: Homo sapiens
Source: Alliance of Genome Resources disease annotations
Evidence codes: IAGP association of genotype and phenotype

Associated genes (1):
- AVIL (advillin): implicated, IAGP

Disease: nephrotic syndrome type 21
A familial nephrotic syndrome characterized by onset of rapidly, progressive kidney dysfunction in the first year of life, proteinuria, and diffuse mesangial sclerosis that has material basis in homozygous or compound heterozygous mutation in the AVIL gene on chromosome 12q14.1.
Identifier: DOID:0112267
Synonyms: AVIL-RELATED CONDITION; NPHS21
Parent terms: is a autosomal recessive disease; is a familial nephrotic syndrome
